Disease: Autosomal recessive non-syndromic genetic deafness
Species: Homo sapiens
Database: Orphanet rare diseases and associated genes
Identifier: ORPHA:90636
Parent terms: is a Rare non-syndromic genetic deafness

Associated genes (76):
- ADCY1 (adenylate cyclase 1): disease-causing germline mutation(s) (loss of function), PMID:24482543
- AFG2B (AAA ATPase AFG2B): disease-causing germline mutation(s), PMID:34626583
- ATP2B2 (ATPase plasma membrane Ca2+ transporting 2): modifying germline mutation, PMID:15829536
- BDP1 (BDP1 general transcription factor IIIB subunit): disease-causing germline mutation(s), PMID:24312468
- BSND (barttin CLCNK type accessory subunit beta): disease-causing germline mutation(s), PMID:20301607
- CABP2 (calcium binding protein 2): disease-causing germline mutation(s), PMID:22981119
- CDC14A (cell division cycle 14A): disease-causing germline mutation(s) (loss of function), PMID:27259055
- CDH23 (cadherin related 23): disease-causing germline mutation(s), PMID:20301607 PMID:24148127
- CEACAM16 (CEA cell adhesion molecule 16, tectorial membrane component): disease-causing germline mutation(s), PMID:29703829
- CIB2 (calcium and integrin binding family member 2): disease-causing germline mutation(s), PMID:23023331 PMID:24148127
- CLDN14 (claudin 14): disease-causing germline mutation(s), PMID:20301607 PMID:24148127
- CLIC5 (CLIC family member 5): disease-causing germline mutation(s), PMID:24781754
- COL11A2 (collagen type XI alpha 2 chain): disease-causing germline mutation(s), PMID:20301607 PMID:24148127
- DCDC2 (doublecortin domain containing 2): disease-causing germline mutation(s), PMID:25601850
- ELMOD3 (ELMO domain containing 3): disease-causing germline mutation(s), PMID:24039609
- EPS8 (EGFR pathway substrate 8, signaling adaptor): disease-causing germline mutation(s) (loss of function), PMID:24741995
- EPS8L2 (EPS8 signaling adaptor L2): disease-causing germline mutation(s), PMID:26282398
- ESPN (espin): disease-causing germline mutation(s), PMID:20301607 PMID:24148127
- ESRRB (estrogen related receptor beta): disease-causing germline mutation(s), PMID:20301607 PMID:24148127
- GIPC3 (GIPC PDZ domain containing family member 3): disease-causing germline mutation(s), PMID:24148127
- GJA1 (gap junction protein alpha 1): candidate gene tested, (not yet assessed) PMID:11741837
- GJB2 (gap junction protein beta 2): disease-causing germline mutation(s), PMID:20301607 PMID:24148127
- GJB3 (gap junction protein beta 3): disease-causing germline mutation(s), PMID:10587579
- GJB6 (gap junction protein beta 6): disease-causing germline mutation(s), PMID:20301607 PMID:24148127
- GPSM2 (G protein signaling modulator 2): disease-causing germline mutation(s), PMID:20301607 PMID:24148127
- GRAP (GRB2 related adaptor protein): disease-causing germline mutation(s), PMID:30610177
- GRXCR1 (glutaredoxin and cysteine rich domain containing 1): disease-causing germline mutation(s), PMID:20301607 PMID:24148127
- GRXCR2 (glutaredoxin and cysteine rich domain containing 2): disease-causing germline mutation(s) (loss of function), PMID:24619944
- HGF (hepatocyte growth factor): disease-causing germline mutation(s), PMID:20301607 PMID:24148127
- ILDR1 (immunoglobulin like domain containing receptor 1): disease-causing germline mutation(s), PMID:24148127
- KARS1 (lysyl-tRNA synthetase 1): disease-causing germline mutation(s), PMID:23768514
- LHFPL5 (LHFPL tetraspan subfamily member 5): disease-causing germline mutation(s), PMID:20301607 PMID:24148127
- LOXHD1 (lipoxygenase homology PLAT domains 1): disease-causing germline mutation(s), PMID:20301607 PMID:24148127
- LRTOMT (leucine rich transmembrane and O-methyltransferase domain containing): disease-causing germline mutation(s), PMID:20301607 PMID:24148127
- MARVELD2 (MARVEL domain containing 2): disease-causing germline mutation(s), PMID:20301607 PMID:24148127
- MET (MET proto-oncogene, receptor tyrosine kinase): disease-causing germline mutation(s), PMID:25941349
- MINAR2 (membrane integral NOTCH2 associated receptor 2): disease-causing germline mutation(s), PMID:35727972
- MPZL2 (myelin protein zero like 2): disease-causing germline mutation(s), PMID:29961571
- MSRB3 (methionine sulfoxide reductase B3): disease-causing germline mutation(s), PMID:24148127
- MYO15A (myosin XVA): disease-causing germline mutation(s), PMID:20301607 PMID:24148127
- MYO3A (myosin IIIA): disease-causing germline mutation(s), PMID:20301607 PMID:24148127
- MYO6 (myosin VI): disease-causing germline mutation(s), PMID:20301607 PMID:24148127
- MYO7A (myosin VIIA): disease-causing germline mutation(s), PMID:20301607 PMID:24148127
- NARS2 (asparaginyl-tRNA synthetase 2, mitochondrial): disease-causing germline mutation(s), PMID:25807530
- OTOA (otoancorin): disease-causing germline mutation(s), PMID:20301607 PMID:24148127
- OTOF (otoferlin): disease-causing germline mutation(s), PMID:20301607 PMID:24148127
- OTOG (otogelin): disease-causing germline mutation(s), PMID:23122587
- OTOGL (otogelin like): disease-causing germline mutation(s), PMID:23122586
- PCDH15 (protocadherin related 15): disease-causing germline mutation(s), PMID:20301607 PMID:24148127
- PDZD7 (PDZ domain containing 7): disease-causing germline mutation(s), PMID:29048736 PMID:26849169
- PJVK (pejvakin): disease-causing germline mutation(s), PMID:20301607 PMID:24148127
- PNPT1 (polyribonucleotide nucleotidyltransferase 1): disease-causing germline mutation(s), PMID:23084290
- PPIP5K2 (diphosphoinositol pentakisphosphate kinase 2): disease-causing germline mutation(s), PMID:29590114
- PTPRQ (protein tyrosine phosphatase receptor type Q): disease-causing germline mutation(s), PMID:20301607 PMID:24148127
- RDX (radixin): disease-causing germline mutation(s), PMID:20301607 PMID:24148127
- RIPOR2 (RHO family interacting cell polarization regulator 2): disease-causing germline mutation(s), PMID:24958875
- ROR1 (ROR family WNT receptor 1): disease-causing germline mutation(s), PMID:27162350
- S1PR2 (sphingosine-1-phosphate receptor 2): disease-causing germline mutation(s) (loss of function), PMID:26805784
- SERPINB6 (serpin family B member 6): disease-causing germline mutation(s), PMID:24148127
- SLC26A4 (solute carrier family 26 member 4): disease-causing germline mutation(s), PMID:20301607 PMID:24148127
- SLC26A5 (solute carrier family 26 member 5): disease-causing germline mutation(s), PMID:20301607 PMID:24148127
- SLITRK6 (SLIT and NTRK like family member 6): disease-causing germline mutation(s) (loss of function), PMID:23543054
- STRC (stereocilin): disease-causing germline mutation(s), PMID:20301607 PMID:24148127
- SYNE4 (spectrin repeat containing nuclear envelope family member 4): disease-causing germline mutation(s), PMID:23348741 PMID:20301607
- TBC1D24 (TBC1 domain family member 24): disease-causing germline mutation(s), PMID:24387994
- TECTA (tectorin alpha): disease-causing germline mutation(s), PMID:20301607 PMID:24148127
- TMC1 (transmembrane channel like 1): disease-causing germline mutation(s), PMID:20301607 PMID:24148127
- TMEM132E (transmembrane protein 132E): disease-causing germline mutation(s), PMID:25331638
- TMIE (transmembrane inner ear): disease-causing germline mutation(s), PMID:20301607 PMID:24148127
- TMPRSS3 (transmembrane serine protease 3): disease-causing germline mutation(s), PMID:20301607 PMID:24148127
- TMTC4 (transmembrane O-mannosyltransferase targeting cadherins 4): disease-causing germline mutation(s), PMID:37943620
- TPRN (taperin): disease-causing germline mutation(s), PMID:20301607 PMID:24148127
- TRIOBP (TRIO and F-actin binding protein): disease-causing germline mutation(s), PMID:20301607 PMID:24148127
- USH1C (USH1 protein network component harmonin): disease-causing germline mutation(s), PMID:20301607 PMID:24148127
- WBP2 (WW domain binding protein 2): disease-causing germline mutation(s), PMID:26881968
- WHRN (whirlin): disease-causing germline mutation(s), PMID:20301607 PMID:24148127
